Organism: Rattus norvegicus
Source: Alliance of Genome Resources disease annotations
Evidence codes: IEA electronic annotation

Associated genes (1):
- Brwd3 (bromodomain and WD repeat domain containing 3): implicated via orthology, IEA based on BRWD3 (Hsa)

Disease: non-syndromic X-linked intellectual disability 93
A non-syndromic X-linked intellectual disability characterized by mild to moderate intellectual disability and macrocephaly that has material basis in hemizygous mutation in the BRWD3 gene on chromosome Xq21.1.
Identifier: DOID:0112045
Synonyms: BRWD3-related condition; BRWD3-related disorder; INTELLECTUAL DISABILITY, X-LINKED 93; MRX93; XLID93; X-linked intellectual developmental disorder 93
Parent terms: is a non-syndromic X-linked intellectual disability; is a X-linked recessive disease; is a Macrocephaly
